Organism: Homo sapiens
Source: ChEA3 tissue library, lung
Content: genes co-expressed with the factor in samples of this tissue

Co-expressed genes (300):
IL1R1, TACC1, SPARCL1, CEBPD, FAM107A, SOCS3, SELENOP, ECM2, CD93, APOLD1, TMT1A, TIMP3, TNS1, TNS2, FHL5, MAMDC2, AQP1, EPAS1, A2M, ERG, ABI3BP, UBL3, DLC1, CYBRD1, RHOB,
C11orf96, ANGPTL1, NPNT, CTSO, PRX, ARHGAP31, PDZD2, ETS2, ABCA8, CHRDL1, EDNRB, CRY2, CGNL1, TNXB, SH3D19, HLF, RPS6KA2, RAB11FIP1, PER1, MGP, SLIT3, HIPK3, SHROOM4, ACVRL1, PTPRB,
TGFBR2, ADH1B, QKI, PRELP, SORBS1, CD302, CDH5, IGSF10, DAAM2, NPR1, AOC3, EFCC1, HEG1, PLXNA2, CBX7, LUM, KLF4, FMO2, MTARC2, FIBIN, MEF2A, RGCC, NEDD9, DOCK4, CYYR1,
CACNA2D2, SFTPA1, MMRN2, NOTCH4, ITGA8, KLF13, PDLIM3, C1QTNF7, SLC19A2, SASH1, PRKCE, CRISPLD2, ANOS1, GNAQ, ZFP36, NEBL, COL6A6, SPON1, LTBP4, ADAMTS1, ADARB1, CLIC5, KCTD12, ROBO4, RASL12,
ACE, RAI2, SAMHD1, HEYL, GIMAP8, ITM2B, CD34, FHL1, LMCD1, SCN7A, MYH11, EOGT, EMP2, SLC39A8, DOCK9, ADGRF5, SLC25A25, FBLN1, BTG2, RASIP1, RGL1, SFTPA2, DPT, KCNA5, MAOA,
ABCA3, MAP3K6, VEGFD, CLEC14A, SLC34A2, MCL1, STAT3, SIK2, SGMS2, IL33, SLC15A2, DEPP1, CAB39L, SEMA3G, AQP4, COL6A5, FZD4, TEK, LEPR, SFTPC, TPPP, IL6R, ADAMTS8, LAMP3, ZBTB4,
SKI, SORT1, SNX1, MAOB, STOM, NR4A1, LHFPL6, MGAT3, GAS7, HSPA12B, SYNPO, KANK2, FAM13C, GPD1L, TBC1D2B, RGS5, TBC1D9, TMPRSS2, GSN, SCN4B, WWC3, PDPN, GRK5, SUSD6, C7,
RAPGEF5, ACADL, P2RY14, LDB2, FRY, BCL6B, PLA2G4F, ELAPOR2, STEAP4, FBXL3, CLEC3B, SLCO2A1, SGK1, TSPAN12, LMO7, BCL6, STX12, FGD5, PREX2, CTDSP2, MAN1A1, BMPR2, LIMCH1, FLRT3, DCN,
NBL1, KCNK3, AHNAK, C1orf21, SDC4, CCDC85A, WBP1L, TAPT1, AFF1, LYVE1, PODN, GRIA1, PTPN21, ARRB1, PLPP3, PRKAR1A, C3, GPIHBP1, CLDN18, PID1, TCIM, AXIN2, CALCOCO1, LRIG1, SH3BP5,
ADCY4, AEBP1, SFTPD, SFTA3, IQSEC1, BMP5, EGR1, VWF, PDK4, ARHGEF15, RBMS1, WSB1, WIF1, IL4R, CMKLR1, FOSB, AOX1, FAM20A, TMEM100, PLXND1, VIPR1, RHOBTB2, TBCEL, PCDH12, PECAM1,
BTNL9, HIPK1, SOCS2, NDNF, PHF2, UNC13B, FCHO2, SECISBP2L, KDR, SOX7, PMP22, SHE, UBA7, WWC2, PIP5K1B, DUOX1, TOB2, NR3C2, LMO2, ARGLU1, PLXDC2, MMP28, ADAMTSL2, DKK2, LGI3,
SNX25, RP5-1052I5.2, MYH10, ZMAT1, RAMP2, TRPC6, RBMS2, KL, FMO3, ENTREP1, SNX30, GATA6, CASKIN2, CALCRL, LMTK1, RAP1A, NXPH3, DYRK1A, RNF145, CX3CL1, ADD1, PCDH17, LAMA2, SMARCA2, ARAP3

Transcription factor: KLF9 (KLF transcription factor 9)
